Organism: Homo sapiens
Source: Harmonizome dataset DGIdb Drug Targets 2026
Set type: drug
Association: protein-drug associations by data aggregation and curation
Measurement: association by data aggregation

Genes (8):
CYP2D7, SREBF2, SULT1A2, NDUFA6, TCF20, SEPTIN3, CYP19A1, ESR1

Gene set: ENDOXIFEN
Link: https://dgidb.org/results?searchType=drug&searchTerms=ENDOXIFEN
